Organism: Homo sapiens
Source: Enrichr library ARCHS4 IDG Coexp
Set type: genes whose expression correlates most with the named gene across public RNA-seq samples
Resource: http://amp.pharm.mssm.edu/archs4

Genes (299):
C5AR2, TCEANC2, PRSS40A, METTL2B, USHBP1, MDS2, NMNAT1, CRX, RP1L1, ZNF829, RP13-198D9.4, CMC2, RP11-310N16.1, PACRGL, DDX50P1, AC012454.4, SLC36A3, RILPL1, LYRM4, SLC27A5, TMEM145, CRYBB2P1, PDE11A, TMEM116, SH2D6,
CATSPERB, ZBTB25, MAS1, HERC2P5, GNRHR2, MANSC1, AL049794.1, SSTR2, BNIP3P28, ZNF844, CMB9-22P13.1, ACOT11, WTIP, SLC52A1, MED15P9, ZKSCAN3, MORN3, ZNF665, CFAP92, NUGGC, POLN, XPNPEP3, LA16C-431H6.6, RHBG, MYO15A,
C2orf92, PCDHB1, SLC25A16, KCP, PRSS27, ZNF273, RP11-208P4.1, ZBTB8B, LRRC74B, ZNF716, TMEM78, PDZD7, RP11-169L17.3, ANKRD62, FOXL2NB, CTD-2521M24.4, PCDHA9, OLA1P3, TMEM68, HYKK, RP11-2I17.1, RP11-74M13.4, ZNF713, RP11-286N22.8, CYP27C1,
SLC60A2, XKR9, DHODH, MTND4P30, ZNF26, LRRC74BNL, IFT22, PCDHB13, ADAMTSL3, MOGAT3, CCDC150, UQCRHL, FAM228B, DZANK1, AP006285.1, CTC-281F24.3, CHRNB4, PCDHA4, GRM6, ZNF506, MCF2L2, ZNF766, SPRYD4, ZNF785, TMEM213,
FLJ42102, AC010886.2, ZNF527, OLA1P2, HERC2P8, CTD-2547L16.3, ZNF347, CTB-134H23.3, L2HGDH, ACBD7, C17orf75, KB-1980E6.2, TPTE2P2, ZNF333, BTBD7P1, CCNB3P1, AMD1P4, GLIPR1L2, MTCO1P25, KCNG4, ZNF850, SLC30A2, GVQW1, LRTOMT, AL353898.1,
ACTG1P9, KIF6, ZSWIM7, TRIM73, IZUMO1, ATP1A4, SBF2, FBXW12, NPFFR1, AC156455.2, HNRNPA1P54, RIPPLY3, NSRP1, ZNF969P, SPATA31A7, MPLKIP, GTF2IP7, FUT2, ACKR2, RP11-44F14.1, SLC9A4, C2orf81, RP11-270M14.1, FAM177A1, ADAMTS4,
FER1L5, WDPCP, PAAF1, TMPRSS11BNL, DLEU1, ORC6, NEK5, CA5A, BCL2L14, PDCD6IPP2, ZNF8, ZNF674, WDR97, LINC03042, C1orf167, SERF1A, CCDC122, ZBTB8A, PKD1L2, AC016712.1, PDE4C, LRRC36, FAM153CP, SPINK9, C4orf36,
MRPS17P1, SLC35E3, CYP3A43, RDH13, RP11-153I24.5, AP006285.2, CFAP97D1, FAAP24, SLC26A8, PBOV1, RP11-586D19.1, CEACAM19, RP11-307A17.2, YWHAQP5, RP11-153M7.3, LRRC57, PGBD4, MGAT4C, TCF23, ZYG11A, RP11-648O15.1, RPS6KA5, PPP5D1P, OR7D2, CFAP74,
SLC14A2, ZNF556, LYPD5, TSLIG3C, ALG14, AP005901.1, PEX26, GSTT4, SLC36A2, FBXO48, CDKL5, RP11-507M3.1, SPATA6L, RP11-266L9.1, PTGES3L, ZNF283, AC073065.3, OR1AB1P, RP11-111M22.2, RP5-1000K24.2, RNFT2, ZNF793, DISP2, LINC02210, ASB18,
NOS2P3, KLC3, AP4S1, ABCB9, TMEM105, KCTD19, OPA3, CNKSR3, KCNJ5, AC110926.4, BCAS4, CATIP, FAM221A, SPIRE2, RP1-76C18.1, MPV17L, CIBAR1P2, F2RL3, FBXL18, P2RX5-TAX1BP3, HAP1, AP1S3, CATSPER2, GYG2P1, SH2D3A,
KIR3DX1, HCAR1, RP11-15G8.1, RP11-345J4.5, SHE, AC111200.2, AL354828.2, GTF2IRD2, MYCBPAP, ZNF99, LCTL, IHO1, TLCD2, RPS6P20, RHBDL2, ZNF320, ZNF891, GEMIN6, LRMDA, RP11-266I3.1, RP11-570L14.1, HINFP, LDHBP1, RP11-339B9.1, NME6,
RP11-480I12.9, IDO2, RP11-730A19.5, GUSBP5, C8orf34, ZNF70, NYAP2, EFCAB11, ZNF726, TMEM192, OR7E94P, ZNF554, IZUMO2, AP003068.18, HMGB1P39, PCDHGA6, HFE, ADGRD2, ZNF382, PRR19, RP1-296G17.3, ZNF774, RP11-566K19.12, YIPF4

Gene list: TMC7 IDG ionchannel ARCHS4 coexpression
